4-Chloro-D-phenylalanine
Homo sapiens, DSigDB

Evidence: PubChem bioassay activity

Targets (1):
- CYP1A2 (cytochrome P450 family 1 subfamily A member 2)
